Organism: Drosophila melanogaster
Source: Gene Ontology annotations
Aspect: cellular component
Evidence codes: IBA biological aspect of ancestor; IDA direct assay; IEA electronic annotation; IPI physical interaction

Genes annotated directly (11):
- Not10: part of, IDA PMID:20504953; IDA PMID:23303381; IDA PMID:36951092; IPI PMID:37824062; 2 more
- Pos (Poseidon): part of, IEA
- Not3: part of, IDA PMID:20504953; IPI with Marf1 PMID:30279526; IDA PMID:36951092; IPI PMID:37824062
- Cnot4: part of, IEA; IBA
- Rcd-1 (Required for cell differentiation 1): part of, IDA PMID:20504953; IDA PMID:36951092; IPI PMID:37824062; IEA
- twin (twin): part of, IDA PMID:15215893; IDA PMID:20504953; IPI with Marf1 PMID:30279526; IDA PMID:36951092; 2 more
- Pop2 (Pop2): part of, IDA PMID:15215893; IDA PMID:20504953; IPI with Marf1 PMID:30279526; IDA PMID:36951092; 2 more
- Rga (Regena): part of, IDA PMID:15215893; IDA PMID:20504953; IPI with Marf1 PMID:30279526; IDA PMID:36951092; 1 more
- Not11: part of, IDA PMID:23303381; IDA PMID:36951092; IPI PMID:37824062; IEA
- Rcd-1r (Rcd-1 related): part of, IEA
- Not1 (Not1): part of, IDA PMID:20504953; IPI with Marf1 PMID:30279526; IDA PMID:36951092; IPI PMID:37824062

Further genes annotated to more specific terms (2):
CG15262, CG6576

GO term: CCR4-NOT complex
The Ccr4-Not complex is an eukaryotically conserved deadenylase that can initiate cytoplasmic mRNA decay, and reduce translation by releasing poly(A)-binding protein (Pab1/PABPC1). Ccr4-Not contains seven core subunits, including two poly(A)-specific exonucleases, Ccr4/CNOT6/CNOT6L and Caf1/Pop2/CNOT7/CNOT8.
Identifier: GO:0030014
Parent terms: is a intracellular protein-containing complex
Child terms with annotated genes: CCR4-NOT core complex (9)
